GO term: negative regulation of Wnt-Frizzled-LRP5/6 complex assembly
Species: Canis lupus familiaris
Database: Gene Ontology annotations
Description: Any process that stops, prevents or reduces the frequency, rate or extent of Wnt-Frizzled-LRP5/6 complex assembly.
Identifier: GO:1904723
Synonyms: down regulation of Frizzled-LRP5/6 complex assembly; down regulation of Wnt-FZD-LRP5/6 trimeric complex assembly; down regulation of Wnt-FZD-LRP5/6 trimeric complex formation; down-regulation of Frizzled-LRP5/6 complex assembly; down-regulation of Wnt-FZD-LRP5/6 trimeric complex assembly; down-regulation of Wnt-FZD-LRP5/6 trimeric complex formation
Parent terms: is a negative regulation of protein-containing complex assembly; is a regulation of Wnt-Frizzled-LRP5/6 complex assembly
Regulates: negatively regulates Wnt-Frizzled-LRP5/6 complex assembly
Aspect: biological process
Evidence codes: IEA electronic annotation

Genes annotated directly (1):
- DKK1 (dickkopf WNT signaling pathway inhibitor 1): involved in, IEA
